CADPS (Homo sapiens): relations recorded in MSigDB transcription factor motif sets

CADPS has its expression controlled by FOXF2; FOXO1; FOXO4; LEF1; MAZ; MTF1; MYOD1; PAX2; REPIN1; SMAD1; SOX9; SP1; SREBF1; TCF12; TFAP4; XBP1.